Organism: Homo sapiens
Source: Harmonizome dataset GO Biological Process Annotations 2025
Set type: biological process
Association: gene-biological process associations from curated gene annotations
Measurement: association by literature curation

Genes (13):
- PLAA (phospholipase A2 activating protein)
- SASH1 (SAM and SH3 domain containing 1)
- UBE2V2 (ubiquitin conjugating enzyme E2 V2)
- GPS2 (G protein pathway suppressor 2)
- PARP10 (poly(ADP-ribose) polymerase family member 10)
- DDX3X (DEAD-box helicase 3 X-linked)
- UBE2N (ubiquitin conjugating enzyme E2 N)
- UBE2V1 (ubiquitin conjugating enzyme E2 V1)
- BIRC2 (baculoviral IAP repeat containing 2)
- NOD2 (nucleotide binding oligomerization domain containing 2)
- CEP63 (centrosomal protein 63)
- RIPK2 (receptor interacting serine/threonine kinase 2)
- PTPN22 (protein tyrosine phosphatase non-receptor type 22)

Set: regulation of protein K63-linked ubiquitination
Any process that modulates the frequency, rate or extent of protein K63-linked ubiquitination. (Gene Ontology, GO_1900044)
Link: http://amigo.geneontology.org/amigo/term/GO:1900044
